microtubule motor activity
Dictyostelium discoideum, Gene Ontology annotations

A motor activity that generates movement along a microtubule, driven by ATP hydrolysis.

Identifier: GO:0003777
Synonyms: ATP-dependent microtubule motor activity
Parent terms: is a cytoskeletal motor activity; is a polypeptide conformation or assembly isomerase activity; is a ATP-dependent activity
Child terms with annotated genes: minus-end-directed microtubule motor activity (2); plus-end-directed microtubule motor activity (7)
Aspect: molecular function
Evidence codes: IBA biological aspect of ancestor; IDA direct assay; IEA electronic annotation; ISS sequence or structural similarity

Genes annotated directly (6):
- dhcA (cytoplasmic dynein heavy chain): enables, IDA PMID:15366936; IDA PMID:17548361
- kif10 (kinesin family member 10): enables, IDA PMID:32272590; IEA
- kif11 (kinesin family member 11): enables, IDA PMID:23333327; IEA; IBA
- kif2 (kinesin family member 2): enables, IDA PMID:10854856; IEA; IBA
- kif3 (kinesin family member 3): enables, IDA PMID:18160177; IEA
- kif4 (kinesin family member 4): enables, IEA; ISS

Genes annotated directly: enables, IEA; IBA (4):
- kif1 (kinesin family member 1)
- kif12 (kinesin family member 12)
- kif6 (SAM domain-containing protein)
- kif8 (WD40 repeat-containing protein)

Genes annotated directly: enables, IEA (4):
kif7, kif13, kif9, kif5

Further genes annotated to more specific terms (1):
- dicA (cytoplasmic dynein intermediate chain)
